# Lung V2 (HLCA)-ann Finest level-Plasma Cells

Organism: Homo sapiens
Source: Enrichr library Azimuth 2023
Set type: marker genes of a cell type
Resource: https://azimuth.hubmapconsortium.org/

Genes (9):
- CD79A (CD79a molecule)
- FKBP11 (FKBP prolyl isomerase 11)
- IGHA1 (immunoglobulin heavy constant alpha 1)
- IGHG1 (immunoglobulin heavy constant gamma 1 (G1m marker))
- IGKC (immunoglobulin kappa constant)
- ISG20 (interferon stimulated exonuclease gene 20)
- JCHAIN (joining chain of multimeric IgA and IgM)
- MZB1 (marginal zone B and B1 cell specific protein)
- TNFRSF17 (TNF receptor superfamily member 17)
